Disease: Epilepsy with myoclonic absences
Species: Homo sapiens
Database: Orphanet rare diseases and associated genes
Description: A rare childhood-onset epilepsy characterized by sudden onset, short lasting absence associated with rhythmical myoclonia of head and shoulders.
Identifier: ORPHA:86911
Parent terms: is a Childhood-onset epilepsy syndrome; is a Non progressive epilepsy and/or ataxia with myoclonus as a major feature

Associated genes (1):
- SLC2A1 (solute carrier family 2 member 1): disease-causing germline mutation(s), PMID:26193382
